# MRPL20

Organism: Homo sapiens
Source: Harmonizome dataset Pathway Commons Protein-Protein Interactions
Set type: interacting protein
Association: protein-protein associations from low-throughput or high-throughput protein-protein interaction data
Measurement: association by data aggregation

mitochondrial ribosomal protein L20. Mammalian mitochondrial ribosomal proteins are encoded by nuclear genes and help in protein synthesis within the mitochondrion. Mitochondrial ribosomes (mitoribosomes) consist of a small 28S subunit and a large 39S subunit. They have an estimated 75% protein to rRNA composition compared to prokaryotic ribosomes, where this ratio is reversed. Another difference between mammalian mitoribosomes and prokaryotic ribosomes is that the latter contain a 5S rRNA. Among different species, the proteins comprising the mitoribosome differ greatly in sequence, and sometimes in biochemical properties, which prevents easy recognition by sequence homology. This gene encodes a 39S subunit protein. A pseudogene corresponding to this gene is found on chromosome 21q. [provided by RefSeq, Jul 2008] (NCBI Entrez Gene Database, 55052)

Genes (273):
AARS2, AASS, ABCB7, ACAD9, ACADVL, ACOT9, ACP1, AFG3L2, AGK, AIFM1, ALDH18A1, ALDH1B1, ALDH1L2, ALDH2, AP2M1, APC2, APLF, APP, ATAD3A, ATAD3B, ATP5F1A, ATP5F1B, ATP5F1C, ATP5MG, ATP5PB,
ATP5PD, C1QBP, CALM1, CAPZB, CHCHD1, CHCHD2, CHCHD2P9, CLPX, COQ8A, COX4I1, CPT2, DAP3, DBT, DDX17, DDX28, DDX5, DHX30, DLD, DNAJA3, DUSP23, ECH1, ECI1, EED, EPS8, ERAL1,
ERLIN2, ETFA, FARS2, FASTKD1, FASTKD2, FBL, FLAD1, GADD45GIP1, GLDC, GLUD1, GRPEL1, GRSF1, GTPBP10, HADHA, HADHB, HARS2, HDHD5, HK1, HNRNPA0, HNRNPC, HNRNPCL1, HNRNPDL, HNRNPL, HNRNPR, HNRNPU,
HSD17B10, HSPA1B, HSPA9, HSPD1, IGF2BP1, IGF2BP2, ILF2, ILF3, IMMT, ISCA1, ITSN1, KARS1, LETM1, LONP1, LRPPRC, MALSU1, MBL2, MCAT, MCCC2, MCU, ME2, METTL17, MMAB, MMUT, MOGS,
MOV10, MRM1, MRM3, MRPL1, MRPL10, MRPL11, MRPL12, MRPL13, MRPL14, MRPL15, MRPL16, MRPL17, MRPL18, MRPL19, MRPL2, MRPL21, MRPL22, MRPL23, MRPL24, MRPL27, MRPL28, MRPL3, MRPL32, MRPL37, MRPL38,
MRPL39, MRPL4, MRPL40, MRPL41, MRPL43, MRPL44, MRPL46, MRPL47, MRPL48, MRPL49, MRPL50, MRPL51, MRPL53, MRPL54, MRPL55, MRPL58, MRPL9, MRPS10, MRPS11, MRPS14, MRPS15, MRPS16, MRPS17, MRPS18A, MRPS18B,
MRPS2, MRPS21, MRPS22, MRPS23, MRPS24, MRPS25, MRPS26, MRPS27, MRPS28, MRPS30, MRPS31, MRPS34, MRPS35, MRPS5, MRPS6, MRPS7, MRPS9, MRRF, MTG1, MTIF2, MTPAP, MTRES1, NDUFA13, NDUFA9, NDUFAF3,
NDUFS1, NDUFS2, NDUFS3, NDUFS8, NDUFV1, NGRN, NIPSNAP1, NME4, NOA1, NONO, NSUN4, OAT, OXA1L, PABPC1, PABPC3, PARS2, PCCB, PDK3, PGAM5, PHB1, PHB2, PMPCA, PMPCB, PNPT1, POLDIP2,
POLRMT, PRDX4, PRDX5, PRORP, PTCD1, PTCD3, PUS1, PUSL1, PYCR2, RALY, RALYL, RARS2, RBFA, RCC1L, RIBC2, RPS11, RPS23, RPS24, RPS29, RPS4X, RPS7, RPS8, RPUSD3, RPUSD4, SARS2,
SDHA, SDHB, SERPINH1, SFXN1, SHMT2, SLC25A1, SLC25A10, SLC25A11, SLC25A12, SLC25A13, SLC25A18, SLC25A3, SLC25A4, SLC25A5, SLC25A6, SLIRP, SRP14, SSBP1, STOML2, SUCLA2, SUCLG1, SUCLG2, SUPV3L1, SYNCRIP, TARS2,
TEFM, TFAM, TFB1M, THNSL1, TIMM21, TMLHE, TOP1, TP53BP2, TRMT10C, TRUB2, TUFM, TWNK, UBC, UQCRC1, UQCRC2, UQCRFS1, USP13, VARS2, VDAC1, VDAC3, YARS2, YBX1, YME1L1

Link: http://www.ncbi.nlm.nih.gov/gene/55052
